Organism: Mus musculus (genes given as human orthologs)
Source: Harmonizome dataset MPO Gene-Phenotype Associations
Set type: phenotype
Association: gene-phenotype associations from phenotyping studies of knockout mice
Measurement: association by various assays depending on phenotype

Genes (20):
AGTRAP, ATP6V0A4, ATP6V1B1, CLCN5, CLDN16, FOXI1, NOS1, NOS2, OXGR1, RHCG, SLC12A7, SLC16A10, SLC26A4, SLC26A7, SLC2A9, SLC4A1, SLC4A4, TRPV5, UMOD, UPK3A

Gene list: abnormal urine ph
any anomaly in urinary pH, indicating alterations in urine acidity or alkalinity (Mammalian Phenotype Ontology, MP_0009348)
Link: http://www.informatics.jax.org/searches/Phat.cgi?id=MP:0009348
